# Pinta

Organism: Homo sapiens
Source: Enrichr library Rare Diseases AutoRIF ARCHS4 Predictions
Set type: genes associated with a disease
Resource: https://amp.pharm.mssm.edu/geneshot/

Genes (200):
ABCD1, ACIN1, AKT1, AMDHD2, ANAPC2, ANKRD52, ANXA11, AP1B1, AP3D1, APH1A, ARAP1, ARFGAP1, ARHGEF11, ARHGEF2, ATP13A1, ATXN2L, ATXN7L3, BAG6, BAX, BLTP2, CAPNS1, CAPZB, CARM1, CCAR2, CD68,
CDC37, CENPB, CERS2, CHMP4B, CLASRP, CLCN7, CLPTM1, CLUH, CMTR1, CSNK1G2, CTDSP1, CTSA, CTSD, CTSZ, DCAF15, DENND4B, DGKZ, DHX37, DHX38, DIAPH1, DNAJC5, DNM2, DPP7, EFHD2, EHBP1L1,
EIF3B, EIF4G1, ELF4, EML3, ERF, FBRS, FBXL19, FCGRT, FHOD1, FLII, FURIN, GAA, GAK, GANAB, GATAD2A, GCN1, GNAI2, GNB2, GRINA, GRK2, GRK6, GRN, HIRA, HNRNPL, HNRNPUL1,
IKBKG, ILRUN, INCENP, INF2, INPPL1, INTS1, IRAK1, ISY1-RAB43, KCNAB2, KDM5C, KHSRP, KIAA2013, KLF16, LAMP1, LASP1, LRRC59, MAFG, MAN2B1, MAP3K11, MAPKAPK2, MGAT1, MGAT4B, MINK1, MOGS, MYH9,
MYO9B, NACC1, NAGLU, NDOR1, NELFB, NOMO1, NOMO2, NOP9, NUCB1, OAZ1, OGFR, P4HB, PACSIN2, PBX2, PCNX3, PES1, PHRF1, PIEZO1, PKM, PLEKHM2, PLEKHO2, PLXND1, PNPLA6, PPIF, PPP1R12C,
PPP1R9B, PPP6R1, PRKCSH, PRPF19, PRRC2A, PSAP, PTBP1, PTPA, PXN, RAB35, RAB5C, RANGAP1, RAPGEF1, REXO1, RPS6KA4, RTEL1, SART1, SBF1, SBNO2, SCAF1, SDF4, SEC61A1, SENP3, SEPTIN9, SH3BP1,
SH3BP5L, SIRPA, SKIC2, SLC16A3, SLC27A4, SLC39A7, SLC4A2, SMG5, SNRNP70, STK40, STRN4, STXBP2, SUN2, SUPT6H, SURF4, SZRD1, TAOK2, TATDN2, TCIRG1, TFE3, TGFB1, TGOLN2, TKT, TLN1, TM9SF4,
TMBIM1, TMEM127, TMEM259, TMEM63B, TOM1, TPD52L2, TRAF7, TRIM25, TRIM28, TTYH3, TWF2, U2AF2, UNC93B1, UPF1, USF2, VAC14, VARS1, VASP, WDR1, WDR81, XAB2, ZDHHC5, ZDHHC7, ZNF865, ZYX
